Organism: Xenopus tropicalis
Source: Gene Ontology annotations
Aspect: biological process
Evidence codes: IBA biological aspect of ancestor

Genes annotated directly (3):
- nup98 (nucleoporin 98): involved in, IBA
- pcid2 (PCI domain containing 2): involved in, IBA
- nup107 (nucleoporin 107kDa): involved in, IBA

GO term: post-transcriptional tethering of RNA polymerase II gene DNA at nuclear periphery
The chromosome organization process in which the DNA sequence containing a gene transcribed by RNA polymerase II is maintained in a specific location at the nuclear periphery even after transcription has been repressed.
Identifier: GO:0000973
Synonyms: posttranscriptional tethering of RNA polymerase II gene DNA at nuclear periphery
Parent terms: is a transcription-dependent tethering of RNA polymerase II gene DNA at nuclear periphery
